Gene list: Pallor MP:0003717
Species: Mus musculus
Database: Enrichr library MGI Mammalian Phenotype Level 4 2024
Set type: genes associated with a phenotype
Resource: http://www.informatics.jax.org/

Genes (225):
Nfatc1, Slc20a1, Xirp2, Dbt, Hap1, Tulp3, Senp1, Fst, Zfp91, Cul5, Tfrc, Hoxb4, Meis1, Morf4l1, Paxip1, Ggnbp2, Pbx1, Cox5b, Rad9a, Prdm6, Birc6, Sod2, Gjb3, Lipt1, Lmf1,
Ago2, Rxra, F2, Rb1, Ubn2, Kit, Pigq, Tmcc2, Hbb, Tsc1, Ankmy2, Jak2, Piezo1, Mgat1, Chd2, Pkmyt1, Polb, Med31, Krit1, Stxbp5l, Cpd, Pros1, Ybx1, Myb, Pds5b,
Glmn, Tnip1, Nfe2l1, Nprl3, F5, Jag1, Fshr, Cdh1, Rasip1, Psph, Lhx2, Ddrgk1, Myh11, Grk2, Ern1, Plk2, Slc40a1, Trim71, Ncoa6, Tmem209, Slc25a1, Alas2, Anapc15, Zfp36l2, Klf6,
Elp1, Mecr, Slc19a1, Rsu1, Gtf2ird1, Pnpla6, Akt1, Npm1, Ptprb, Brd1, Ilk, Smad7, Trp53, Gna13, Actg1, Kat6a, Slc4a1, Tab2, Kitl, Lama4, Tfpi, Ank1, Fubp1, Ikzf1, Hk1,
Cul4b, Dhfr, Pak4, Tph1, Katnal1, Blm, Zfp148, Scnn1g, Sufu, Tsc2, Pinx1, Tbk1, Ncor1, Slc4a4, Eloa, Hspa5, Map2k4, Lpl, Lmo2, Cdh5, Xbp1, Mthfd2, Pdcd10, Jmjd6, CYP21A1P,
Nsdhl, Yy1, Pkd1, Eif4enif1, Lsr, Dpf2, Gsc, Fgf9, Cox7c, Kras, Cep55, Aip, Cbfb, Gata1, Fbxw7, Bltp1, Gfi1b, Adamts3, Pdgfrb, Jup, ERVFRD-1, Spta1, Ate1, Srsf5, Med1,
Rasa3, Ly6e, Lig1, Runx1t1, Arid3a, Myo18a, Slc11a2, Exoc6, Zfpm2, Arap3, Diaph3, Samd1, Mcm3, Tll1, Hlx, Gata4, Pou2f1, Nfe2, Trf, F3, Rhbdf1, Zfpm1, Fermt3, E2f4, Mdm4, Aph1a,
Scg5, Plvap, Xpa, Krt9, Ppp2r5c, Prkdc, Lmo4, Fkbp1a, Mapk14, Klf1, Rpl5, Pknox1, Inpp5a, Snx3, Ubp1, Pck1, Slc13a4, Ppp1r15b, Wdfy3, Gskip, Ptger4, Icmt, P4ha1, Tcf21, THUMPD3-AS1,
Tmprss6, Tal1, Slc25a37, Rb1cc1, Shmt2, Tmod3, St14, Itgb1, Abcb10, Crkl, Mmachc, Atp23, Mapk7, Crebbp, Col5a2, Zmiz1, Adar, Ccbe1, Nf1, Tnrc6a, Edaradd, Coa5, Fbxo45, Raf1
